Disease: Uncombable Hair Syndrome
Species: Homo sapiens
Database: Rat Genome Database disease ontology annotations
Identifier: DOID:9005997
Synonyms: Cheveux incoiffables; Pili trianguli et Canaliculi; UHS; Unmanageable hair syndrome
Parent terms: is a syndrome; is a hair disease
Child terms with annotated genes: Uncombable Hair Syndrome 1 (1); Uncombable Hair Syndrome 2 (1); Uncombable Hair Syndrome 3 (1)
Evidence codes: EXP inferred from experiment; IAGP association of genotype and phenotype

Genes annotated directly (3):
- TCHH (trichohyalin): EXP from CTD
- PADI3 (peptidyl arginine deiminase 3): EXP from CTD; IAGP from ClinVar PMID:25741868
- TGM3 (transglutaminase 3): EXP from CTD
